# Pulmonic valve myxoma

Organism: Homo sapiens
Source: Human Phenotype Ontology gene annotations

A benign tumor of connective tissue containing mucous or gelatinous material (myxoma) localized in the pumonic valve.

Genes with this phenotype in their diseases (1):
- PRKAR1A (protein kinase cAMP-dependent type I regulatory subunit alpha): Familial atrial myxoma (ORPHA:615, very frequent); familial atrial myxoma (OMIM:255960)

Identifier: HP:0006691
Parent terms: is a Abnormal pulmonary valve morphology
